disorganized embryonic tissue
Mus musculus, Mouse Genome Informatics, Mammalian Phenotype annotations of single-gene genotypes

a lack of the regular arrangement of any embryonic tissues

Identifier: MP:0003988
Synonyms: disorganised embryonic tissue
Parent terms: is a abnormal embryonic tissue morphology

Genes whose perturbation gives this phenotype (32):
- Ext1 (exostosin glycosyltransferase 1): Ext1<tm1Dews>/Ext1<tm1Dews> PMID:10926768
- Wnt3 (WNT family member 3): Wnt3<tm1Brd>/Wnt3<tm1Brd> PMID:10431240
- Cdc42 (cell division cycle 42): Cdc42<tm1Fwa>/Cdc42<tm1Fwa> PMID:10898977
- Hnf1b (HNF1 homeobox B): Hnf1b<tm1Mya>/Hnf1b<tm1Mya> PMID:10518495; Hnf1b<tm2Mya>/Hnf1b<tm2Mya> PMID:10518495
- Hsp90b1 (heat shock protein 90, beta (Grp94), member 1): Hsp90b1<tm1.2Alee>/Hsp90b1<tm1.2Alee> PMID:20520781
- Smad1 (SMAD family member 1): Smad1<tm1Rob>/Smad1<tm1Rob> PMID:11566864
- Pofut2 (protein O-fucosyltransferase 2): Pofut2<Gt(RST434)Byg>/Pofut2<Gt(RST434)Byg> PMID:20637190; Pofut2<tm2.2Bch>/Pofut2<tm2.2Bch> PMID:27297885
- Pten (phosphatase and tensin homolog): Pten<tm1Mak>/Pten<tm1Mak> PMID:9799734; Pten<tm1Rps>/Pten<tm1Rps> PMID:9990064
- Arc (activity regulated cytoskeletal-associated protein): Arc<tm1Amt>/Arc<tm1Amt> PMID:10727859
- Adamts9 (ADAM metallopeptidase with thrombospondin type 1 motif 9): Adamts9<tm1.2Apte>/Adamts9<tm1.2Apte> PMID:27297885
- Nbn (nibrin): Nbn<tm1Nus>/Nbn<tm1Nus> PMID:11231126
- Knk: Knk/Knk PMID:19877283
- Tjp2 (tight junction protein 2): Tjp2<tm1Whun>/Tjp2<tm1Whun> PMID:18172007
- Gins1 (GINS complex subunit 1): Gins1<tm1Ntak>/Gins1<tm1Ntak> PMID:16287864
- Esrrb (estrogen related receptor, beta): Esrrb<tm1Vgi>/Esrrb<tm1Vgi> PMID:9285590
- Mesp1 (mesoderm posterior 1): Mesp1<tm4Ysa>/Mesp1<tm4Ysa> PMID:11578861
- Pprc1 (peroxisome proliferative activated receptor, gamma, coactivator-related 1): Pprc1<tm1Gning>/Pprc1<tm1Gning> PMID:22411706
- Paxip1 (PAX interacting (with transcription-activation domain) protein 1): Paxip1<tm1Gdr>/Paxip1<tm1Gdr> PMID:12588986
- Flrt3 (fibronectin leucine rich transmembrane protein 3): Flrt3<tm2Kln>/Flrt3<tm2Kln> PMID:19056886
- Nusap1 (nucleolar and spindle associated protein 1): Nusap1<tm1.1Gcm>/Nusap1<tm1.1Gcm> PMID:20807801
- Ptpn11 (protein tyrosine phosphatase, non-receptor type 11): Ptpn11<tm2Bgn>/Ptpn11<tm2Bgn> PMID:16516835
- Bmpr2 (bone morphogenetic protein receptor type 2): Bmpr2<tm1Kmi>/Bmpr2<tm1Kmi> PMID:10772805
- Uba3 (ubiquitin-like modifier activating enzyme 3): Uba3<tm1Tchi>/Uba3<tm1Tchi> PMID:11696557
- t (t-complex): t<wPas1>/t<wPas1> PMID:7461454
- Axin1 (axin 1): Axin1<Fu-ki>/Axin1<Fu-ki> PMID:18113441
- Acvr1 (activin A receptor, type 1): Acvr1<tm1Bhr>/Acvr1<tm1Bhr> PMID:10479450
- Tfap2c (transcription factor AP-2, gamma): Tfap2c<tm1Will>/Tfap2c<tm1Will> PMID:12015300
- Brca1 (breast cancer 1, early onset): Brca1<tm1Whl>/Brca1<tm1Whl> PMID:8698242
- Htt (huntingtin): Htt<tm1Szi>/Htt<tm1Szi> PMID:7550343
- Ptpmt1 (protein tyrosine phosphatase, mitochondrial 1): Ptpmt1<tm1Ckq>/Ptpmt1<tm1Ckq> PMID:21986498
- Pik3c3 (phosphatidylinositol 3-kinase catalytic subunit type 3): Pik3c3<tm1.1Fawa>/Pik3c3<tm1.1Fawa> PMID:21283715
- Brk1 (BRICK1, SCAR/WAVE actin-nucleating complex subunit): Brk1<Gt(DC0002)Wtsi>/Brk1<Gt(DC0002)Wtsi> PMID:20861187
